Organism: Homo sapiens
Source: Enrichr library Jensen COMPARTMENTS
Set type: proteins located in a subcellular compartment
Resource: http://compartments.jensenlab.org/

Genes (13):
PACRG IFT172 IFT81 SPEF2 DEFB1 SLC26A6 SQSTM1 CCR6 PTCHD3 IFT27 GABARAP SLC26A3 PRKACA

Gene list: Sperm midpiece
